# organelle membrane contact site

Organism: Rattus norvegicus
Source: Gene Ontology annotations
Aspect: cellular component
Evidence codes: IBA biological aspect of ancestor; IEA electronic annotation; ISO sequence orthology; ISS sequence or structural similarity

A zone of apposition between the membranes of an organelle with another membrane, either another membrane of the same organelle, a membrane of another organelle, or the plasma membrane. Membrane contact sites (MCSs) are structured by bridging complexes. They are specialized for communication, including the efficient traffic of small molecules such as Ca2+ ions and lipids, as well as enzyme-substrate interactions.

Genes annotated directly (7):
- Esyt2 (extended synaptotagmin 2): located in, ISO
- Gramd1a (GRAM domain containing 1A): located in, ISS; ISO
- Gramd2a (GRAM domain containing 2A): is active in, IBA | located in, IEA; ISO
- Stard3 (StAR-related lipid transfer domain containing 3): located in, ISO
- Osbpl1a (oxysterol binding protein-like 1A): located in, ISO
- Atg2a (autophagy related 2A): is active in, ISO
- Clstn3 (calsyntenin 3): is active in, ISO

Genes annotated directly: located in, IEA; ISO (4):
Esyt3, Mospd2, Rmdn3, Stard3nl

Further genes annotated to more specific terms (56):
Acsl4, Ahcyl1, Atad3a, Atg14, Atg16l1, Atg5, Bcap31, Bcl2l10, C2cd2l, Canx, Cert1, Ckmt1, Clcc1, Eif2ak3, ENSRNOG00000066670, Gramd1b, Gramd1c, Iqsec1, Itpr1, Ltap1, Mboat7, Micos13, Micu1, Osbp, Osbpl10,
Osbpl11, Osbpl3, Osbpl5, Osbpl6, Osbpl8, Osbpl9, Pdzd8, Pik3r4, Pitpnm1, Pitpnm2, Pkd1, Psen1, Psen2, Rab38, Sacm1l, Saraf, Selenon, Serac1, Stimate, Stx17, Tmcc1, Tmem41b, Tmx1, Tmx2, Tomm20,
Tomm40, Vapa, Vapb, Vps13a, Zfyve1, Zfyve27

Identifier: GO:0044232
Synonyms: MCS
Parent terms: is a cellular anatomical structure; part of organelle
Child terms with annotated genes: mitochondria-associated endoplasmic reticulum membrane contact site (28); mitochondrial crista junction (2); mitochondrial inner-outer membrane contact site (1); nucleus-vacuole junction (1); endoplasmic reticulum-vacuole membrane contact site (2); vacuole-isolation membrane contact site (1); endoplasmic reticulum-plasma membrane contact site (17); endoplasmic reticulum-trans-Golgi network membrane contact site (7); endoplasmic reticulum-endolysosomal membrane contact site (9)
